Organism: Mus musculus
Source: Enrichr library Allen Brain Atlas
Set type: genes expressed above or below the brain average in a brain structure
Resource: http://www.brain-map.org/

Up-regulated or higher (301):
Aasdh, Aatf, Actrt2, Adad1, Adcyap1, Adgrf5, Adgrv1, Akna, Aldh1a1, Aldh1l1, Aldoc, Ankrd1, Apln, Aqp2, Araf, Arhgap29, Arhgap4, Arsj, Atp5pf, Aurka, Batf3, Bicdl1, Bpifb3, Bpifb6, C11ORF52,
C14ORF39, C16ORF93, C1ORF158, C1ORF174, C4ORF47, C8ORF76, C9ORF116, Capza1, Casq1, Ccdc47, Ccdc7a, Ccl25, Cdk18, Cenpl, Ces5a, Cfap251, Cftr, Chlsn, Chrna9, Chrnb3, Clcf1, Clec7a, Clic6, Clptm1l, Cnksr3,
Cntn6, Cntnap4, Col11a1, Col6a6, Crebl2, Creld2, Csn2, Csrp1, Ctps1, Ctsc, Cyp11a1, CYP2F1, Ddc, Ddx28, Dhrs13, Dhrs9, Dip2a, Dlk1, Dlst, Dlx6, Dmbt1, Dnajc13, Dnhd1, Dnpep, Drc11,
Drd2, Dsg3, DYNLT1, E2f2, Edn3, Efcab5, Eml2, Entrep1, Eps8l1, Ercc4, Ergic2, Esco2, Etfdh, Eya4, Fam184a, Fbxo36, Fbxw4, Fcrl5, Fgf16, Fgf9, Fhdc1, Fn3k, Fndc7, Fpgs, Frmd8,
Fzd1, Gadd45b, Gch1, Gfra4, Gkap1, Glyat, Gnrhr, Gpr132, Gpr146, Gprc5c, Gsdme, Gsn, Gtf3c6, Gtsf1, Guca2a, Hgsnat, Hif3a, Hmgxb3, Hmmr, Hnf1b, Hoxb8, Hoxd10, Hsf2bp, Hycc1, Icam4,
Iffo2, Il10, Il33, Il9r, Ints4, Iqck, Irf6, Iscu, Isl2, Itgae, Itpripl1, Jag1, Kat14, Kcng2, Kcnh6, Kcnj2, KIAA0355, KIAA1407, Klhl1, Klhl25, Krt17, Lamp2, Lcn8, Leng1, Lix1,
Llgl1, Lmx1b, Loxl3, Lrrc3b, Lsamp, Lss, Lta4h, Ltb4r1, Ly6d, Magohb, Mef2a, Mex3c, Mme, Mmp13, Mogs, Mphosph9, Mpl, Mpv17l2, Mrpl1, Msx2, Mttp, Muc20, Ndufab1, Nedd9, Neurog1,
Nhlh2, Nkrf, Nme2, Nova1, Npas1, Nsmce3, Ntn1, Ntsr1, Nudt1, Nudt7, Obscn, Ocel1, Oprd1, Or4k1, Or4m1, Or51b6, Or51i1, Or5a1, OR7A17, Orc4, Ormdl1, Ovca2, P2rx1, Pax6, Pbxip1,
Pcdh11x, Pcdhb2, Pcdhb3, Pcnp, Pdcd1, Pitx2, Pkdrej, Plekha8, Plxna1, Pms1, Poldip3, Polr2j, Ppp1cb, Ppp3r2, Prpf40b, Prr18, Ptger2, Ptgs1, Pth1r, Pycr2, Rab30, Rab8a, Ranbp17, Rbm4, Ret,
Rgs17, Ripk3, Rnase9, Rnd1, Zfp36, Rpl35a, Rrad, Rxrg, Sars2, Shd, Slc16a3, Slc18a2, Slc28a1, Slc45a1, Slc45a2, Slc4a9, Slc6a16, Slc6a19, Slc6a3, SLCO1B3, Spns3, Spsb2, Srpk3, Surf1, Surf2,
Surf6, Syt9, Tacr1, Taf7l, Taok3, Tatdn1, Tbxas1, Tektl1, Tfcp2l1, Tff1, Tfr2, Th, Them5, Tmem114, Tmem19, Tmprss3, Tnfrsf1a, Tnn, Tnnt1, Toe1, Trit1, Trp53, Trpm1, Tspan2, Tubb4a,
Tufm, Tyrp1, Tyw2, Ublcp1, Ufsp2, Unc5c, Unkl, Upk3a, Usp8, Vgll1, Wipi1, Wnt3a, Xcr1, Xylt2, Ybey, Ydjc, Ywhaq, Zfp410, Zfp689, ZNF383, ZNF395, ZNF519, ZNF790, Zscan21, Zswim5,
Zyg11a

Down-regulated or lower (300):
Trpc7, Or13a1, Tmem74, Mybph, Kif9, Ccl1, Acvr2a, Grxcr1, Cd36, Cd300e, Sh2d4a, Hfm1, Ltbp2, Ube2g2, KRTAP13-2, Fsip1, Smagp, Frat2, Il12rb2, Tktl2, Slc15a3, Fibcd1, Rnf7, Tnfrsf11b, Hscb,
Sptlc3, Guca1a, Srd5a2, Nat2, Kmo, Pcdhgb7, Gsc, Hebp2, Itpr3, Rgs14, Nek8, Spmip8, Slc23a3, Slc11a1, Lrrc8a, ZNF616, C3ORF52, Dpt, Pias3, Pnrc2, Gpx1, Tecrl, Troap, Or56a4, Ccdc63,
Cyp24a1, Cryz, Chpt1, Atp5mc1, Musk, Pgm2, F9, Rilpl2, Ttpa, C8ORF59, Lmnb1, Dpyd, Cd3d, Phex, Epo, Clhc1, Gtf2a1, Epgn, Ninl, Adra2c, Zswim3, Ptger1, OR1S1, Polr3g, Tekt5,
Rnf144b, Mlx, Pcdhgb1, Chrna1, B3gnt7, Notch4, Lims1, Paqr6, Trpv2, Ccdc18, Mei1, Slc22a16, Csf3, Rpp40, Mro, Prlhr, Abca12, Wfdc2, Tbl1x, Stag1, Tas1r1, Sall3, Lpar6, Npm3, C16ORF46,
Asf1b, Suox, Ahdc1, Dydc2, Shbg, Rfx6, Nsmce4a, Gucy2d, Zfp518a, Cimap1a, Cyp26b1, Cfi, Nubp2, Bcl2l10, Prrx1, Lrrk2, Pdzrn3, Nras, Rab3d, H2bc7, Greb1l, Gdf9, Kcnmb2, Mpped2, C20ORF173,
Smpdl3b, TTC30A, Mgat4a, Vps13c, Hfe, Cpa1, Slc39a12, Elf3, Mrgprx3-ps, Glrx2, Leo1, Prss38, C6ORF118, Kdm5c, Foxi3, Taf9b, Ecm2, Sack1a, Dnajb13, Etv4, Man1c1, Exoc5, Otos, Gpr55, Rab8b,
Ly6g5c, Zbtb7c, C1QTNF9B, Usp36, Cacfd1, Parp9, Gmppb, Wfikkn1, Myo1e, Cnot8, Gbp6, Rassf1, Robo4, Ptpmt1, Rhoc, KIAA0391, Dscam, Mesp1, F13a1, Rnf41, Rgsl1, Ormdl2, Tap2, Polr2e, C8b,
Smad3, Vps36, Prss22, Pard3b, Pdzk1, Layn, Scn3a, Htr5a, Miox, Rgmb, Cxcr1, Serpinb7, Psmd12, Casp8, Mlana, C9ORF9, Spef2, Gipc2, Nmnat1, Ppil6, Ercc6l, Ccdc121, Tbc1d8b, Cyb5rl, Insrr,
Zfp697, Haus4, ZNF184, Hpx, Tnnt2, Acsm3, Sh3rf3, Atp10b, Rag2, Lmnb2, Slc68a1, Megf10, Las1l, Ifne, Nudt22, Steap3, Abcc6, Col27a1, Ccbe1, Iqcg, Awat1, Zbtb37, Dpp3, Pigm, Hltf,
Dmp1, Tbx10, Adamtsl1, Ift46, CXORF66, Rspo2, Slc30a10, Poli, Mageb1, Lep, Cep350, Dnase2a, Stx19, Tom1l1, Prdm14, Krt27, Serpinb11, Lrat, Tdrd5, ZNF180, Syne2, Polr2g, Myl12b, Lztfl1, Pon2,
C15ORF43, LOC101929327, Tmem185b, Pnma3, Ctla4, Txndc2, Slc6a14, Ugt1a1, Arl9, Col4a6, Adamts20, Bmx, Zfp865, Adam21, Krt7, Zkscan17, Klhdc8b, C3ORF30, Fam47c, Gata4, Slc25a18, Ctsz, Fgd5, Arhgap9, MRGPRX4,
Ccdc39, Xrcc4, Tagln2, Acp3, Apcs, Zkscan5, Zfand2b, Arl5b, Cenph, Dtl, Il7, Cyyr1, Cbln3, Sephs2, Or1d2, Alpk2, Arl11, Zdhhc1, Wfdc9, Msrb3, Tchhl1, Spag8, Ccl22, Cstf3, KIAA0101

Gene list: Fields of Forel
